Organism: Homo sapiens
Source: Harmonizome dataset DGIdb Drug Targets 2026
Set type: drug
Association: protein-drug associations by data aggregation and curation
Measurement: association by data aggregation

Genes (2):
- CHRM1 (cholinergic receptor muscarinic 1)
- CHRM5 (cholinergic receptor muscarinic 5)

Gene set: CYCLOPENTOLATE
A carboxylic ester resulting from the formal condensation of (1-hydroxycyclopentyl)(phenyl)acetic acid with N,N-dimethylethanolamine. A tertiary amine antimuscarinic with actions similar to atropine, it is used as its hydrochloride salt to produce mydriasis (excessive dilation of the pupil) and cycloplegia (paralysis of the ciliary muscle of the eye) for opthalmic diagnostic procedures. It acts more quickly than atropine and has a shorter duration of action. (Chemical Entities of Biological Interest Ontology, CHEBI_4024)
Link: https://dgidb.org/results?searchType=drug&searchTerms=CYCLOPENTOLATE
